Organism: Homo sapiens
Source: miEAA, GO Annotations indirect mature

microRNAs (36):
hsa-let-7a-3p, hsa-let-7b-3p, hsa-let-7f-1-3p, hsa-let-7f-2-3p, hsa-miR-1185-1-3p, hsa-miR-1185-2-3p, hsa-miR-1224-5p, hsa-miR-125b-5p, hsa-miR-1304-5p, hsa-miR-152-5p, hsa-miR-155-5p, hsa-miR-182-3p, hsa-miR-187-5p, hsa-miR-329-3p, hsa-miR-362-3p, hsa-miR-3915, hsa-miR-3928-3p, hsa-miR-3941, hsa-miR-432-5p, hsa-miR-4476, hsa-miR-4533, hsa-miR-4652-3p, hsa-miR-4689, hsa-miR-4789-5p, hsa-miR-4802-3p,
hsa-miR-487b-5p, hsa-miR-597-3p, hsa-miR-603, hsa-miR-6757-3p, hsa-miR-6858-5p, hsa-miR-6876-5p, hsa-miR-7-5p, hsa-miR-8485, hsa-miR-9-5p, hsa-miR-942-3p, hsa-miR-98-3p

microRNA set: embryonic camera-type eye development (GO:0031076)
